action potential propagation
Canis lupus familiaris, Gene Ontology annotations

The propagation of an action potential along the plane of an excitable membrane. Action potentials typically propagate once triggered because the depolarization of adjacent membrane regions due to an action potential crosses the firing threshold.

Identifier: GO:0098870
Parent terms: is a action potential
Aspect: biological process
Evidence codes: IEA electronic annotation

Genes annotated directly (1):
- SCN9A (sodium voltage-gated channel alpha subunit 9): involved in, IEA
